microRNA set: tRNA threonylcarbamoyladenosine modification (GO:0002949)
Species: Homo sapiens
Database: miEAA, GO Annotations indirect mature

microRNAs (116):
hsa-miR-103a-3p, hsa-miR-105-5p, hsa-miR-107, hsa-miR-1227-3p, hsa-miR-1234-3p, hsa-miR-1263, hsa-miR-1285-3p, hsa-miR-1286, hsa-miR-141-3p, hsa-miR-150-3p, hsa-miR-155-5p, hsa-miR-15a-5p, hsa-miR-15b-3p, hsa-miR-15b-5p, hsa-miR-16-5p, hsa-miR-186-5p, hsa-miR-195-5p, hsa-miR-196a-3p, hsa-miR-200a-3p, hsa-miR-24-3p, hsa-miR-26b-5p, hsa-miR-302b-5p, hsa-miR-302c-5p, hsa-miR-302d-5p, hsa-miR-302f,
hsa-miR-30a-5p, hsa-miR-3133, hsa-miR-3136-3p, hsa-miR-3156-3p, hsa-miR-3166, hsa-miR-3187-5p, hsa-miR-320a-3p, hsa-miR-3614-5p, hsa-miR-3622a-3p, hsa-miR-3622b-3p, hsa-miR-365a-3p, hsa-miR-365b-3p, hsa-miR-3664-3p, hsa-miR-3671, hsa-miR-3677-5p, hsa-miR-3929, hsa-miR-424-5p, hsa-miR-425-5p, hsa-miR-4252, hsa-miR-4257, hsa-miR-4284, hsa-miR-4293, hsa-miR-4301, hsa-miR-4307, hsa-miR-4310,
hsa-miR-4433a-3p, hsa-miR-4436a, hsa-miR-4478, hsa-miR-4482-3p, hsa-miR-4524a-5p, hsa-miR-4524b-5p, hsa-miR-455-3p, hsa-miR-4643, hsa-miR-466, hsa-miR-4695-5p, hsa-miR-4747-3p, hsa-miR-4768-3p, hsa-miR-4786-5p, hsa-miR-4789-3p, hsa-miR-4793-3p, hsa-miR-484, hsa-miR-485-5p, hsa-miR-497-5p, hsa-miR-5000-3p, hsa-miR-5003-3p, hsa-miR-503-5p, hsa-miR-510-5p, hsa-miR-512-5p, hsa-miR-5189-5p, hsa-miR-520d-5p,
hsa-miR-524-5p, hsa-miR-544b, hsa-miR-548c-3p, hsa-miR-548u, hsa-miR-550b-2-5p, hsa-miR-5690, hsa-miR-5700, hsa-miR-607, hsa-miR-6077, hsa-miR-612, hsa-miR-6165, hsa-miR-627-3p, hsa-miR-633, hsa-miR-6504-3p, hsa-miR-661, hsa-miR-6735-3p, hsa-miR-6765-3p, hsa-miR-6771-3p, hsa-miR-6811-3p, hsa-miR-6838-5p, hsa-miR-6847-5p, hsa-miR-6849-3p, hsa-miR-6850-3p, hsa-miR-6860, hsa-miR-6873-5p,
hsa-miR-6884-5p, hsa-miR-7107-5p, hsa-miR-7155-3p, hsa-miR-7157-5p, hsa-miR-7159-3p, hsa-miR-7161-5p, hsa-miR-7162-3p, hsa-miR-7703, hsa-miR-7849-3p, hsa-miR-7853-5p, hsa-miR-7977, hsa-miR-873-5p, hsa-miR-877-3p, hsa-miR-939-3p, hsa-miR-944, hsa-miR-9500
